Organism: Bos taurus
Source: Gene Ontology annotations
Aspect: cellular component
Evidence codes: IEA electronic annotation; ISS sequence or structural similarity

Genes annotated directly (3):
- GLRA1 (glycine receptor alpha 1): part of, IEA
- GLRA3 (glycine receptor alpha 3): part of, IEA
- GLRB (glycine receptor beta): part of, ISS; IEA

GO term: glycine-gated chloride channel complex
A protein complex that forms a transmembrane channel through which chloride ions may pass in response to glycine binding to the channel complex or one of its constituent parts.
Identifier: GO:0016935
Parent terms: is a chloride channel complex; is a plasma membrane protein complex
